Organism: Mus musculus
Source: Gene Ontology annotations
Aspect: biological process
Evidence codes: IMP mutant phenotype; ISO sequence orthology

Genes annotated directly (4):
- H2bc1 (H2B clustered histone 1): acts upstream of or within, IMP PMID:17690254
- Kcnn4 (potassium intermediate/small conductance calcium-activated channel, subfamily N, member 4): involved in, ISO
- Lgals3 (lectin, galactose binding, soluble 3): involved in, ISO
- Plg (plasminogen): acts upstream of or within, IMP PMID:17690254

Further genes annotated to more specific terms (109):
- Ccl21a (C-C motif chemokine ligand 21 (serine))
- Xcl1 (chemokine (C motif) ligand 1)
- Gpr183 (G protein-coupled receptor 183)
- Crkl (Crk like proto-oncogene, adaptor protein)
- Sirpa (signal-regulatory protein alpha)
- Ccl2 (C-C motif chemokine ligand 2)
- Mmp9 (matrix metallopeptidase 9)
- Enpp1 (ectonucleotide pyrophosphatase/phosphodiesterase 1)
- Ccr1 (C-C motif chemokine receptor 1)
- Edn2 (endothelin 2)
- Gpr25 (G protein-coupled receptor 25)
- Flt1 (FMS-like tyrosine kinase 1)
- Cd209e (CD209e antigen)
- Lrp12 (low density lipoprotein-related protein 12)
- Gba1 (glucosylceramidase beta 1)
- Mcoln2 (mucolipin 2)
- Icam2 (intercellular adhesion molecule 2)
- Ror2 (receptor tyrosine kinase-like orphan receptor 2)
- Myo9b (myosin IXb)
- Ccl20 (C-C motif chemokine ligand 20)
- Pdgfb (platelet derived growth factor subunit B)
- Prcd (photoreceptor disc component)
- Cyp4f13 (cytochrome P450, family 4, subfamily f, polypeptide 13)
- Cdc42 (cell division cycle 42)
- Gpr15 (G protein-coupled receptor 15)
- Ccr6 (C-C motif chemokine receptor 6)
- Ccl26 (C-C motif chemokine ligand 26)
- Crtam (cytotoxic and regulatory T cell molecule)
- Msmp (microseminoprotein, prostate associated)
- Slc12a2 (solute carrier family 12, member 2)
- Coro1c (coronin, actin binding protein 1C)
- Cxcr3 (C-X-C motif chemokine receptor 3)
- Wnk1 (WNK lysine deficient protein kinase 1)
- Itgb7 (integrin beta 7)
- Cklf (chemokine-like factor)
- Ccl5 (C-C motif chemokine ligand 5)
- Myo1g (myosin IG)
- Spns2 (SPNS lysolipid transporter 2, sphingosine-1-phosphate)
- Ch25h (cholesterol 25-hydroxylase)
- Gas6 (growth arrest specific 6)
- Ednrb (endothelin receptor type B)
- Nlrp12 (NLR family, pyrin domain containing 12)
- Eps8 (EGFR pathway substrate 8)
- S1pr1 (sphingosine-1-phosphate receptor 1)
- Ccr1l1 (C-C motif chemokine receptor 1 like 1)
- Icam1 (intercellular adhesion molecule 1)
- Ccr2 (C-C motif chemokine receptor 2)
- Nedd9 (neural precursor cell expressed, developmentally down-regulated gene 9)
- Fut4 (fucosyltransferase 4)
- Arhgef5 (Rho guanine nucleotide exchange factor 5)
- Cd69 (CD69 antigen)
- Anxa1 (annexin A1)
- Rpl13a (ribosomal protein L13A)
- Pecam1 (platelet/endothelial cell adhesion molecule 1)
- Slamf9 (SLAM family member 9)
- Asb2 (ankyrin repeat and SOCS box-containing 2)
- Ccl3 (C-C motif chemokine ligand 3)
- Ccr7 (C-C motif chemokine receptor 7)
- Jaml (junction adhesion molecule like)
- Cxcl16 (C-X-C motif chemokine ligand 16)
- Plec (plectin)
- Tnfsf11 (tumor necrosis factor (ligand) superfamily, member 11)
- Gpr35 (G protein-coupled receptor 35)
- Cyp7b1 (cytochrome P450, family 7, subfamily b, polypeptide 1)
- Msn (moesin)
- Gata3 (GATA binding protein 3)
- Gpr15lg (G protein coupled receptor 15 ligand)
- Trpm2 (transient receptor potential cation channel, subfamily M, member 2)
- Hsd3b7 (hydroxy-delta-5-steroid dehydrogenase, 3 beta- and steroid delta-isomerase 7)
- Gnai1 (G protein subunit alpha i1)
- Cd209c (CD209c antigen)
- Ano6 (anoctamin 6)
- Cx3cr1 (C-X3-C motif chemokine receptor 1)
- Ccl12 (C-C motif chemokine ligand 12)
- Cxcl13 (C-X-C motif chemokine ligand 13)
- Cd99 (CD99 antigen)
- Adam8 (a disintegrin and metallopeptidase domain 8)
- Cxcl10 (C-X-C motif chemokine ligand 10)
- Ggt5 (gamma-glutamyltransferase 5)
- Calca (calcitonin/calcitonin-related polypeptide, alpha)
- Itgal (integrin alpha L)
- Ninj1 (ninjurin 1)
- Ccdc92 (coiled-coil domain containing 92)
- Cxcl17 (C-X-C motif chemokine ligand 17)
- Nup85 (nucleoporin 85)
- Tbx21 (T-box 21)
- Abcc1 (ATP-binding cassette, sub-family C member 1)
- Crk (Crk proto-oncogene, adaptor protein)
- Dock8 (dedicator of cytokinesis 8)
- Retnlg (resistin like gamma)
- Trim55 (tripartite motif-containing 55)
- Artn (artemin)
- Trpm4 (transient receptor potential cation channel, subfamily M, member 4)
- F11r (F11 receptor)
- Alox5 (arachidonate 5-lipoxygenase)
- Cx3cl1 (C-X3-C motif chemokine ligand 1)
- Ccl21b (C-C motif chemokine ligand 21B (leucine))
- Itga4 (integrin alpha 4)
- Ptpro (protein tyrosine phosphatase receptor type O)
- Tafa4 (TAFA chemokine like family member 4)
- Mmp2 (matrix metallopeptidase 2)
- Cd209a (CD209a antigen)
- Cadm1 (cell adhesion molecule 1)
- Ccl19 (C-C motif chemokine ligand 19)
- Fut7 (fucosyltransferase 7)
- Cxcl12 (C-X-C motif chemokine ligand 12)
- Ctsg (cathepsin G)
- Rps19 (ribosomal protein S19)
- Ext1 (exostosin glycosyltransferase 1)

GO term: mononuclear cell migration
The movement of a mononuclear cell within or between different tissues and organs of the body.
Identifier: GO:0071674
Parent terms: is a leukocyte migration
Child terms with annotated genes: monocyte chemotaxis (20); monocyte extravasation (4); dendritic cell migration (22); lymphocyte migration (58); macrophage migration (26)
